Organism: Homo sapiens
Source: Rat Genome Database disease ontology annotations
Evidence codes: IAGP association of genotype and phenotype; IDA direct assay; IEP expression pattern; ISO sequence orthology

Genes annotated directly (25):
- CCL11 (C-C motif chemokine ligand 11): ISO PMID:12682842
- CCL2 (C-C motif chemokine ligand 2): ISO PMID:19553621
- CCL5 (C-C motif chemokine ligand 5): ISO PMID:12682842
- CCL7 (C-C motif chemokine ligand 7): IEP PMID:11090473
- CCR3 (C-C motif chemokine receptor 3): ISO PMID:18658092
- ICAM1 (intercellular adhesion molecule 1): IEP PMID:8766745
- IFNG (interferon gamma): ISO PMID:12234900; ISO PMID:16123425
- IL10 (interleukin 10): IEP PMID:15144463; IEP PMID:22092652; ISO PMID:19060266 | treatment, ISO PMID:16914468
- IL13 (interleukin 13): IAGP PMID:22023794; IEP PMID:9191598
- IL1B (interleukin 1 beta): treatment, ISO PMID:9326725
- IL1RN (interleukin 1 receptor antagonist): treatment, IDA PMID:10549671
- IL4R (interleukin 4 receptor): susceptibility, IAGP PMID:20002627
- IRF1 (interferon regulatory factor 1): ISO PMID:14605445
- ITPR1 (inositol 1,4,5-trisphosphate receptor type 1): IAGP from ClinVar PMID:10664581
- LCK (LCK proto-oncogene, Src family tyrosine kinase): ISO PMID:14507881
- MUC1 (mucin 1, cell surface associated): severity, IEP PMID:17177679
- MUC2 (mucin 2, oligomeric mucus/gel-forming): severity, IEP PMID:17177679
- MUC4 (mucin 4, cell surface associated): ISO PMID:11581187 | severity, IEP PMID:17177679
- OSMR (oncostatin M receptor): IAGP from ClinVar PMID:25741868
- PLA2G2A (phospholipase A2 group IIA): IEP PMID:21042565
- TGFB1 (transforming growth factor beta 1): treatment, ISO PMID:16914468
- TLR2 (toll like receptor 2): ISO PMID:19358332
- TLR4 (toll like receptor 4): IEP PMID:16023216; ISO PMID:21391988; ISO PMID:21820713
- TLR9 (toll like receptor 9): IEP PMID:16023216
- TNC (tenascin C): IAGP PMID:18305139

Further genes annotated to more specific terms (3):
CYP2C19, NPSR1, IL3

Disease: allergic conjunctivitis
A chronic conjunctivitis that is an inflammation of the conjunctiva involing red, itchy, and watery eyes a resulting from an exposure to an allergen or an irritant.
Identifier: DOID:11204
Synonyms: Allergic Conjunctivitides; Atopic Conjunctivitides; Atopic Conjunctivitis
Parent terms: is a chronic conjunctivitis; is a Immediate Hypersensitivity
Child terms with annotated genes: Allergic Rhinoconjunctivitis (4)
